Organism: Candida parapsilosis CDC317
Source: Gene Ontology annotations
Aspect: biological process
Evidence codes: IEA electronic annotation

Genes annotated directly (1):
- DES1 (Des1p): acts upstream of or within, IEA

GO term: sphingosine biosynthetic process
The chemical reactions and pathways resulting in the formation of sphingosine (sphing-4-enine), trans-D-erytho-2-amino-octadec-4-ene-1,3-diol, a long chain amino diol sphingoid base that occurs in most sphingolipids in animal tissues.
Identifier: GO:0046512
Synonyms: sphingosine anabolism; sphingosine biosynthesis; sphingosine formation; sphingosine synthesis
Parent terms: is a sphingosine metabolic process; is a diol biosynthetic process; is a sphingoid biosynthetic process
